# protein localization to membrane (GO:0072657)

Organism: Caenorhabditis elegans
Source: WormEnrichr library Coexpression Predicted GO Biological Process 2018
Set type: genes predicted for the term from their co-expression with genes already linked to it

Genes (200):
aat-3, abts-3, aex-3, afd-1, agef-1, ajm-1, ama-1, apa-2, atgp-1, B0198.3, bug-1, C24A8.6, cam-1, camt-1, cand-1, cbp-1, cdh-3, cdh-4, cfi-1, chc-1, che-2, che-3, clec-78, cmtr-1, cogc-1,
coh-1, col-99, cpna-5, crb-1, cst-2, daf-19, daf-2, daf-3, daf-5, daf-8, ddr-1, dep-1, dgk-1, dhhc-8, dkf-2, dpy-23, dyn-1, dys-1, eat-17, eat-6, ebp-1, egl-10, egl-19, egl-2, egl-30,
egl-8, epg-3, epg-5, exc-7, fmi-1, frm-3, fzr-1, gap-1, gap-2, gbb-1, gbb-2, gbf-1, gck-4, gcy-22, gpa-7, gpb-1, grh-1, grk-2, hda-4, hecd-1, hgap-2, hif-1, hlb-1, hpo-11, ida-1,
jac-1, jnk-1, kcc-2, lad-2, ldb-1, let-526, let-711, let-765, lgc-39, lim-4, lin-14, lin-17, lin-59, lrch-1, lrk-1, lrp-2, mab-20, madd-2, madd-4, magi-1, mapk-15, mca-3, mgl-2, mrck-1, mrp-6,
myrf-2, nep-2, nhl-2, nkb-1, nsf-1, nxf-1, olrn-1, osm-1, pad-1, pag-3, par-1, pezo-1, phkb-1, pifk-1A, plc-1, plx-1, plx-2, pmr-1, ptp-3, qui-1, R09E10.5, rabx-5, rbc-1, rbf-1, rimb-1,
rpm-1, rrc-1, sam-10, sax-2, sax-7, sel-2, set-16, sfa-1, shn-1, slo-1, sma-1, sma-9, snf-6, snrp-200, spc-1, src-1, ssl-1, sup-37, syd-1, syg-1, syg-2, T04B8.5, tax-6, tbc-13, tbc-14,
tbc-17, ten-1, tftc-1, tln-1, tol-1, tpa-1, trk-1, tsg-101, ttc-7, ttx-1, tub-2, twk-39, unc-10, unc-11, unc-116, unc-13, unc-14, unc-16, unc-18, unc-2, unc-26, unc-31, unc-33, unc-34, unc-40,
unc-41, unc-44, unc-51, unc-53, unc-63, unc-68, unc-7, unc-70, unc-73, unc-79, unc-80, unc-9, uso-1, vab-1, vab-10, vab-19, vps-50, wve-1, xrn-1, Y56A3A.2, Y59C2A.2, zag-1, zfh-2, zfp-1, zoo-1
